Organism: Homo sapiens
Source: miEAA, NPInter precursor

microRNAs (2):
hsa-mir-6838, hsa-mir-107

microRNA set: HN1L
